Gene list: PMC2667750__F8
Species: Homo sapiens
Database: Harmonizome dataset PFOCR Pathway Figure Associations 2024
Description: Proposed pathway for polyoxin biosynthesis (Pathway Figure Optical Character Recognition, )
Study: PMC2667750
Link: https://pfocr.wikipathways.org/figures/PMC2667750__F8.html
Set type: pathway
Association: protein-pathway associations extracted from figures in published literature
Measurement: association by literature curation

Genes (8):
- NHS (NHS actin remodeling regulator)
- POLE (DNA polymerase epsilon, catalytic subunit)
- POLG (DNA polymerase gamma, catalytic subunit)
- POLH (DNA polymerase eta)
- POLI (DNA polymerase iota)
- POLK (DNA polymerase kappa)
- POLL (DNA polymerase lambda)
- POLM (DNA polymerase mu)
